Organism: Homo sapiens
Source: Harmonizome dataset CCLE Cell Line Gene Mutation Profiles
Set type: cell line
Association: gene-cell line associations by mutation of gene in cell line
Measurement: gene mutation by hybrid capture sequencing

Genes (468):
ABI1, ACACA, ACVR1B, ACVR1C, ACVR2A, ADAM17, ADAM22, ADAM28, ADAMTS19, ADAMTS2, ADAMTS20, ADAMTSL3, ADCK5, ADGRG4, ADHFE1, AFDN, AFF1, AKAP12, AKAP9, ALPK2, APAF1, APC, AR, ARFGEF1, ARHGEF7,
ARID1A, ASPH, ATM, ATP10A, ATR, ATRX, AURKC, BAG4, BAG6, BCKDK, BCL6, BCL7A, BCR, BIRC6, BLM, BMP2K, BMP4, BMPR2, BRAF, BRCA2, BRD2, BRD3, BRD4, BTK, CAD,
CARD11, CASP10, CASP8, CASP9, CCND2, CCNT1, CD40LG, CDC25A, CDC25C, CDC42BPA, CDC42BPB, CDC5L, CDC73, CDH3, CDK11A, CDK11B, CDK13, CDK15, CDK17, CDKL5, CEP43, CHD1, CHD5, CHD8, CHD9,
CHEK2, CHIC2, CLK1, CLP1, CLTCL1, CNTN1, CNTN5, CNTN6, COL14A1, COL18A1, COQ8A, CPAMD8, CREB3L2, CREBBP, CSF3, CSMD3, CSNK1G3, CSPP1, CTBP1, CTBP2, CTDSPL, CTLA4, CXCL12, CXCR1, CXCR4,
CYFIP1, CYP19A1, DAPK1, DBN1, DCLK2, DDX10, DICER1, DIP2C, DLC1, DNAH8, DOCK3, DRD2, DST, DTX1, DVL1, DYRK4, EDN1, EGFR, EIF2AK3, EIF3A, EIF4G1, ELK1, EML4, EPHA10, EPHA2,
EPHA4, EPHA5, EPHA6, EPHA7, EPHB1, EPHB2, EPHB3, EPS15, ERBB2, ERBB3, ERBB4, ERC1, ERCC3, ERCC6, ERN1, ERN2, EWSR1, EXT1, FANCA, FANCD2, FANCM, FAS, FASN, FBLN5, FBXW7,
FER, FFAR2, FGFR1, FGFR4, FHIT, FIP1L1, FLI1, FLNA, FLNB, FLNC, FLT3, FLT4, FN1, FNBP1, FOXO3, FOXP1, GAS7, GCNT2, GLI1, GLI3, GNAS, GPC3, GRIA3, GRIK1, GRIN2B,
GRK3, GTSE1, GUCY2C, GUCY2F, HAPLN1, HASPIN, HCK, HDAC2, HDAC3, HDAC8, HEPH, HERC2, HIP1, HIPK1, HIPK2, HIPK3, HLF, HMMR, HNF1A, HOXD11, IGF1R, IKZF1, IL1B, IL21R, ILK,
IRAK4, ITGA5, ITGB1, ITGB6, ITGB8, ITK, ITPR2, JAG1, JAG2, JAK2, JAK3, JARID2, JUN, JUND, KALRN, KAT6B, KDM5A, KIAA1549, KLK7, KMT2C, KNL1, KPNA5, KSR2, KTN1, LAMA1,
LHFPL6, LMNB1, LMTK2, LRGUK, LRP1, LRP1B, LRP2, LRRK1, LRRK2, MAK, MAML3, MAP2K1, MAP2K4, MAP3K1, MAP3K10, MAP3K13, MAP3K14, MAP3K19, MAP3K2, MAP3K20, MAP3K3, MAP3K6, MAP3K7, MAP4K4, MAP4K5,
MAPK3, MAPK4, MAPK7, MAPKAPK5, MARK1, MAST1, MCM3AP-AS1, MCM4, MECOM, MET, MIEN1, MLH1, MLKL, MLLT10, MLLT6, MN1, MOK, MRE11, MRTFA, MSH3, MTCL1, MTMR11, MYH10, MYH9, MYO18B,
MYO3A, MYO3B, NACA, NAV3, NCAM1, NCAPD3, NCOA3, NCOA4, NEDD9, NEK3, NEK7, NEK8, NEK9, NF1, NFIA, NFKB1, NFKBIA, NIN, NIPBL, NLK, NLRP1, NOS2, NOTCH2, NOTCH4, NPAP1,
NPAT, NR2F1, NR3C1, NSD1, NSD2, NTRK2, NTRK3, NUAK1, NUAK2, NUP133, NUP153, NUP214, OMD, P2RX7, P4HB, PAK3, PAK4, PARP9, PASK, PAX3, PAXIP1, PCDH15, PCM1, PDE4DIP, PDK4,
PER1, PGR, PHF3, PHIP, PHKG1, PHKG2, PIK3CB, PIK3CG, PIM1, PKHD1, PKN3, PLCG1, PLEKHA5, PLK1, PLK4, PLPP5, PMS1, POLG, PPP1R3A, PRAME, PRKAA1, PRKACA, PRKCB, PRKCI, PRKCQ,
PRKD1, PRKD3, PRKDC, PRKG1, PSEN2, PSIP1, PTEN, PTK2, PTK7, PTPRC, PTPRD, RABEP1, RAD21, RAD51B, RAPGEF2, RARA, RARB, RASGRF1, RBBP8, RBL1, RBL2, RCBTB2, RECQL4, RET, RGL1,
RHOH, RIF1, RIMS2, RIPK2, RIPK4, RNASEL, RNF130, ROBO1, ROR2, RPS6KA5, RPS6KC1, RPS6KL1, RPTOR, RUNX2, RYK, SACS, SEPTIN9, SH3GL1, SIK3, SLC22A3, SMAD7, SOCS3, SORL1, SOX10, SP1,
SPTAN1, SRC, SRPK1, STAG3, STAT3, STIL, STK10, STK24, STK31, STK32A, STK33, STK36, STK40, STKLD1, STRADB, TACC3, TAF1, TAF1L, TAOK3, TENM1, TESK1, TET1, TET2, TEX14, TG,
TGFBR2, THBS3, TLK2, TLN1, TLR3, TMEM123, TMEM200A, TMPO, TNFRSF4, TNKS2, TNN, TNRC6B, TOP2B, TP53, TP63, TRIB2, TRIM33, TRIM42, TRIO, TRIP11, TRPM6, TRPS1, TRRAP, TSC2, TSSK3,
TTN, TXK, TYRO3, UBE3B, UBR5, UNC13C, URB2, VAV1, VEGFC, VPS13B, WEE2, WLS, WNK1, WNK2, ZBTB16, ZNF217, ZNF423, ZNF608

Set: LS411N
disease: colorectal carcinoma (Cell Line Ontology, CLO_0007406)
